Set: KP-N-YN
Species: Homo sapiens
Database: Enrichr library DepMap WG CRISPR Screens Broad CellLines 2019
Set type: genes whose CRISPR knockout reduces the fitness of a cancer cell line
Resource: https://depmap.org/

Genes (312):
ZNF383 MTRNR2L1 PLEKHN1 TVP23A POLE3 FOXL2 OTX1 FCN2 NEK4 BTF3 ZNF169 TADA2B ACOT12 CYP4F11 SYNCRIP TMT1A RFFL EAF1 HSD3B7 OBP2A ANKS6 NPIPB6 ZNF714 MCM10 USE1
CRAMP1 DPH1 WBP1L ZNF469 TYW1B NSD1 TMEM87A FTCD SPMIP3 OVOL2 PCM1 UBIAD1 CEP85L VPS54 ATP5MGL RSAD1 KRTAP15-1 FZR1 EIF4EBP1 OR8A1 SMAGP FOXN4 BPTF PCNX2 CUL7
BBLN LMAN2 FDX2 BAK1 PLA2G4D OGFR ATP5MC1 ZNF100 HNRNPUL2 GATA3 GTF2I MICALL1 SUPT20H FBXW11 ME2 VCPIP1 RPS10 ZNF174 H2BC18 CR1L CD58 TEAD4 GABPB1 CEBPA COX11
ARL8B SHLD1 MAP1LC3B C1orf74 AGBL4 KRTDAP IL24 CAPNS1 TIGD1 KDM1A RFWD3 TFAP2B YJEFN3 GPR61 GSTM4 MEIOC FBXW12 ARID3A ASS1 JHY IMPA2 MAPRE1 GLRX3 SCPEP1 SERF2
NUFIP1 KRTAP19-3 CCDC43 LIAS PDE6B CHLSN PDCD6IP MSI2 SOX10 PGCKA1 CBLN1 SOCS3 NEK6 LDB1 LCMT1 TWF1 IRS2 BOD1 SGPP1 CTAGE9 TEX29 SCRN2 COA6 SET OR2A1
CIT TP53I3 ISL1 TADA1 PTPRU POLG SMG8 KLF7 COIL TAF5L IPPK DPPA2 MEX3A OR4D1 UTP6 COL9A3 AMER2 IL18 EP300 PSAT1 FBXO21 TM7SF2 SETD1B OR7G2 KLHDC8A
HCRTR1 NDUFB3 TEAD3 HRAS ATP5MG LST1 MINDY2 SOX15 ZNF85 ABCB10 DHFR2 OVGP1 GOLGA6L10 MACIR ABCG1 TEF RARRES2 SIVA1 SGPL1 INS WDR88 EXOC2 ZNF506 FGD5 MRPL22
ZBED11 NAGLU CEP55 OR1E2 PSMD9 YWHAZ FURIN FOXC2 MAP2K7 TMEM167A SEPHS1 CA5A HAND2 MSRB1 SMUG1 LIMD2 ZNF254 LYZL4 METTL23 SFR1 PDK1 GTSE1 CDH5 CS NRBF2
TREML2 RHOA UPF3A BRPF1 RAD1 RFC1 KMT5A USP6 IGF1R HSPB7 PEX1 ZNF728 PPHLN1 LINC02875 TAF6L PIK3CA OBI1 CRYBB3 ZGRF1 MED27 EAPP EFR3B KIF18B ARF6 F3
FIS1 COA5 GPR31 MIB1 GSTM3 GJC1 ADNP SYT2 NIPAL2 CEP250 SMARCA4 GOLGA6L6 CCP110 NAV1 UBE3D VDAC1 GSTP1 NDUFS1 LCE1E USP17L5 CEP68 BCL9L GPATCH1 CERK ARSA
ECT2L STXBP1 KDM4A OLFM4 TMEM127 CNP PRODH NXT1 ATP2C1 MOK TMED5 ZNF675 MERTK FRG1 OR10C1 RAB4A YIPF5 BCL2 HDAC2 CLPS LRP8 QKI CYFIP1 PTMA PER2
DNAJB6 CPT1A REXO2 WRN C19orf25 AREL1 STAMBP OVCA2 PFDN4 COXFA4 CDIN1 ATP5PB CDPF1 ATG4B USP4 ASCL5 NDUFS8 RASGRP1 KCNA10 PIAS1 EPSTI1 CDRT15P3 RPUSD3 H2AC7 MED24
FECH CDC25A ABCC3 ADCY3 PLEKHM1 CEP152 BCAS3 KRT79 SAP130 HSPA8 SYT15 IMPDH1
